Organism: Homo sapiens
Source: Harmonizome dataset HMDB Metabolites of Enzymes
Set type: metabolite
Association: protein-metabolite associations by manual literature curation
Measurement: association by literature curation

Genes (34):
PNLIPRP2, MOGAT2, PNPLA4, CETP, CD36, APOC3, CEL, LIPE, DGAT1, CPT2, APOA4, MGLL, MOGAT3, LPL, MTTP, MOGAT1, SLC27A1, P4HB, PNLIPRP1, LIPC, CES1, APOA5, APOE, DGAT2, LIPF,
CPT1A, PNLIP, PNPLA3, LIPA, PLB1, LIPG, APOA1, APOB, CPT1B

Set: TG(20:2n6/20:1(11Z)/22:5(4Z,7Z,10Z,13Z,16Z))
Link: http://www.hmdb.ca/metabolites/HMDB53412
